# ATF2 (activating transcription factor 2) (part 1 of 2)

Organism: Homo sapiens
Source: UniBind robust binding sites
Method: ChIP-seq peaks with a well-placed motif match, within 1000 bases of a transcription start site; from most of the collection's experiments

Genes with a site, most supported first (4655):
LINC01409, ENSG00000291215, ISG15, HES4, GNB1, LINC02606, BX284668.6, ENSG00000290122, ENSG00000226664, USP48, CDC42, ENSG00000285752, AL031428.1, LUZP1, ENSG00000289014, ZNF593, C1orf232, GPR3, STX12, AL020997.2, EPB41, RN7SL371P, SNRNP40, ZCCHC17, PEF1,
ENSG00000235790, AC114488.3, BSDC1, RPL12P45, LINC02811, ENSG00000281825, EEF1GP7, AK2P1, JUN, ENSG00000290013, ENSG00000240520, DNAI3, BTBD8, AC104836.1, PLPPR4, STXBP3, AHCYL1, AL355990.2, CYMP-AS1, HIPK1, BCAS2, WARS2, WARS2-AS1, ENSG00000290121, ENSG00000287978,
ENSA, LOC112268239, ZNF687, ZNF687-AS1, LCE7A, ATP8B2, KCNN3, IQGAP3, IGSF8, AL590408.1, TIPRL, ENSG00000229612, SCYL3, ENSG00000235303, ZBTB37, GAS5, IER5, ENSG00000289589, AL358393.1, ENSG00000289099, ENSG00000273844, ENSG00000290125, TMEM9, ELF3, ENSG00000234678,
TMCC2, C1orf74, ENSG00000231529, DUSP10, ENSG00000177770, IBA57, LINC01132, MCM10, AMD1P1, KIAA1217, ODAD2, ZNF438, ENSG00000248682, PRKG1-AS1, MIR1296, DDX21, PPA1, ENSG00000233189, TNPO1P1, CFL1P1, ANKRD22, FAS, HECTD2, FRAT1, ZFYVE27,
NOLC1, ITPRIP, MAPKAPK5P1, ABLIM1, AL356419.1, INPP5F, IFITM3, AC136475.5, ZNF195, NUP98, PGAP2, OR56A4, DENND5A, TEAD1, HPS5, GTF2H1, PRRG4, NAT10, CTNND1, OR5A2, OR4D9, CCDC86, AP000777.2, BEST1, B3GAT3,
AP003774.1, PPP2R5B, NEAT1, ENSG00000290057, FAM168A, B3GNT6, PAK1, AP003680.1, NARS2, ENSG00000254747, RAB30, RAB30-DT, CREBZF, NOX4, FAM76B, CEP57, C11orf65, DDX10, HTR3B, MPZL3, UBE4A, HYOU1-AS1, LINC02730, ING4, AC125494.1,
LRRC23, CLSTN3, AC018653.3, GABARAPL1, KLRK1-AS1, MAGOHB, TAS2R63P, LINC01559, STK38L, AMN1, AMN1-AS1, ENSG00000286576, TFCP2, AC068987.1, TNS2-AS1, HOXC4, ESYT1, AC034102.6, MYL6, MYL6B-AS1, TSPAN31, METTL1, EEF1AKMT3, ENSG00000257921, KICS2,
ENSG00000243024, ENSG00000256083, ENSG00000257777, ENSG00000258048, NTS, BTG1, ENSG00000245904, SCYL2, DEPDC4, SPIC, IGF1, MAPKAPK5, MAPKAPK5-AS1, ENSG00000292259, ENSG00000290033, RNU4-2, POP5, C12orf43, VPS37B, NOC4L, DDX51, HSPH1, RFC3, CCDC169, CCDC169-SOHLH2,
LPAR6, CDADC1, ENSG00000288743, DIAPH3, CLDN10, UGGT2, DOCK9, ENSG00000236053, MCF2L, CCNB1IP1, PARP2, AL355075.4, RPPH1, TRAV2, TRAV8-2, TRAV8-4, ENSG00000259003, ENSG00000259054, DTD2, ENSG00000203546, NUBPL, ENSG00000257155, ENSG00000151327, RALGAPA1, MBIP,
AL132857.1, SEC23A, SEC23A-AS1, PNN, PNN-AS1, RPS29, RN7SL1, RN7SL2, AL627171.1, ENSG00000282885, FBXO34, FBXO34-AS1, LOC101927690, LOC440180, PPM1A, TRMT5, SLC38A6, ENSG00000288802, ARG2, ZFP36L1, ZNF410, IFT43, RNU1-47P, SNORD113-3, ZNF839,
KLC1, ENSG00000199480, IGHV3-73, OTUD7A, RNU6-188P, HAUS2, LRRC57, ENSG00000285942, SLC12A1, MYEF2, CTXN2, RNU6-212P, ARIH1, ENSG00000261423, CIMAP1C, ENSG00000259562, ZFAND6, UBE2Q2P12, LOC102724135, ENSG00000286505, LINC01586, PRC1, Y_RNA, RNPS1, ENSG00000260778,
ABCA17P, IL32, ZNF200, CDIP1, KATNIP, GTF3C1, CD2BP2, ENSG00000260219, ARMC5, AC026471.1, ENSG00000290413, SIAH1, ENSG00000245694, ENSG00000288753, DUS2, DDX28, AC020978.3, DDX19A, DDX19A-DT, RPS10P23, ADAT1, CMC2, CENPN, ENSG00000286221, ZDHHC7,
COX4I1, EMC8, MTHFSD, FLJ30679, ZZEF1, CYB5D2, C17orf107, ELP5, CTDNEP1, AC113189.1, CNTROB, TRAPPC1, PFAS, ENSG00000264176, ENSG00000154874, ENSG00000291090, TNFAIP1, IFT20, LOC101927018, NF1, MIR4733HG, MIR4733, AP2B1, CCL4, PSMD3,
KRT33A, KRT42P, PLEKHH3, RND2, BRCA1, NBR1, ENSG00000267002, ENSG00000267340, PLCD3, ACBD4, ATP5MC1, NME1-NME2, NME1, RNF43, AC005544.2, AC134407.1, PRCD, NDC80, METTL4, AP005210.1, MTCL1, CHMP1B, SPIRE1, LDLRAD4-AS3, RPRD1A,
SKOR2, TXNL1, ENSG00000264845, CNDP2, ATP9B, ADNP2, PALM, TMEM259, RNU6-2, ZNF555, CHAF1A, ELAVL1, ENSG00000289255, RAB11B, MIR4999, RAB11B-AS1, ZNF317, ZNF266, ENSG00000287275, ZNF426, ZNF426-DT, ZNF121, ZNF561, ZNF561-AS1, ZNF562,
ENSG00000267500, RAD23A, AC011446.3, RFX1, AC022098.4, OR10H3, COLGALT1, CCDC124, GATAD2A, AC092329.4, RPL9P32, HAUS5, HAUS5-DT, RBM42, ENSG00000267786, ZNF383, PAF1, MED29, MIR4530, PLD3, C19orf47, CIC, ENSG00000213904, ZNF576, IRGQ,
SRRM5, AC006213.4, VASP, ZC3H4, SULT2B1, IZUMO1, CGB2, ENSG00000267335, CGB1, KCNC3, NR1H2, GARIN5A, EMC10, JOSD2, KLK8, ZNF610, AC010320.4, ENSG00000267265, RDH13, ZSCAN5A, ZSCAN5A-AS1, ZNF460, ZNF460-AS1, ZNF543, ZNF547,
TRAPPC2B, ENSG00000268133, TRIM28, RN7SL525P, LINC01376, MIR4757, LDAH, BABAM2, RBKS, ENSG00000227938, ENSG00000271443, THADA, ENSG00000230525, MXD1, LOXL3, DOK1, CHMP3, FAHD2A, ENSG00000291176, ACTR1B, LOC124900516, AC108868.1, ENSG00000229758, LINC02572, ENSG00000286957,
LINC02631, AC092620.2, KIF5C, AC104777.2, BAZ2B-AS1, OSGEPL1, OSGEPL1-AS1, AC005540.1, ALS2, ENSG00000204196, CHPF, TMEM198, SCG2, RNU1-31P, AC023787.1, SDCBP2, SDCBP2-AS1, LZTS3, ENSG00000289183, FLRT3, XRN2, AL117332.1, LOC284788, VN1R108P, ID1,
ENSG00000289875, TM9SF4, TP53INP2, ENSG00000219608, RAB5IF, ENSG00000228234, STK4, ZNF335, DPM1, MOCS3, LOC105372725, BTG3-AS1, RNU2-55P, LTN1, RCAN1, CBR3, CBR3-AS1, DYRK1A, ENSG00000227702, ENSG00000232305, ESS2, ENSG00000285314, HPS4, OSM, TBC1D10A,
YWHAH, YWHAH-AS1, RFPL3S, MAFF, JOSD1, SYNGR1, MRTFA, ST13, XPNPEP3, SREBF2, CHKB-DT, TRNT1, RAD18, CRELD1, PRRT3, RNU6-788P, RARB, KLHL25P1, CLASP2, OXSR1, ENSG00000223797, KIAA1143, KIF15, SHISA5, ENSG00000228350,
BSN, BSN-DT, GLYCTK, RPP14, HTD2, AC109129.1, LOC124906343, ENSG00000184220, ZBTB11, ZBTB11-AS1, RPL24, ENSG00000244119, IFT57, TMEM39A, UMPS, ENSG00000288713, SEC61A1, RNU6-823P, ACAD9, ACAD9-DT, RNU6-789P, SLC25A36, ZBTB38, DHX36, MLF1,
MLF1-DT, IQCJ-SCHIP1, SCHIP1, MTCO1P58, MAP3K13, DNAJB11, TBCCD1, PPP1R2, AC069213.1, MIR922, NELFA, TMEM128, ENSG00000289032, AFAP1, ACOX3, CPEB2-DT, LAP3, PACRGL, PPARGC1A, RFC1, AC095057.2, SLC30A9, AC096586.1, OCIAD1, SRD5A3-AS1,
YTHDC1, CCNI, ENSG00000289496, MRPL1, MIR4452, HERC5, MTTP, TRMT10A, ZGRF1, LARP7, CAMK2D, LINC01365, EXOSC9, PLK4, TBC1D9, ENSG00000273472, NOAZFP, ANAPC10, ABCE1, ENSG00000285713, RNU6-1196P, CLCN3, LOC112268472, AC116351.2, ENSG00000250106,
RNU6-358P, TPT1P5, LINC02104, ENSG00000249410, PIK3R1, AC093523.1, ENSG00000249352, BDP1, IQGAP2, IQGAP2-AS1, ENSG00000250330, MIR9-2, FAM174A, FAM174A-DT, YTHDC2, AC093534.2, ENSG00000249112, CTB-1I21.1, ENSG00000120709, CDC25C, SPATA24, LARS1, ENSG00000251405, EBF1, LINC02202,
LINC01847, TTC1, AC139493.2, RNF44, ENSG00000217746, AL359378.1, H4C2, H3C2, H4C5, H4C8, ENSG00000289447, H2BC12, MIR3143, H2AC12, ZNF184, AL021918.5, H2BC16P, H2AC16, ZNF165, AL121944.1, ENSG00000224157, HLA-F-AS1, ENSG00000273340, POLR1H, POLR1HASP,
ENSG00000278773, HCG20, PRRC2A, ENSG00000289375, WHR1, DXO, BRD2, AL645941.3, SMIM29, SMIM29-AS1, TAF11, CMTR1, CDC5L, RPS15AP20, ELOVL5, HMGCLL1, ENSG00000243828, HMGN3-AS1, TTK, ENSG00000230852, ENSG00000218561, ATG5, ENSG00000287044, CENPW, HECA,
ENSG00000270983, ZC2HC1B, STXBP5-AS1, ENSG00000216621, PLEKHG1, MTRF1L, SNX9-AS1, ENSG00000276413, PACRG, AC092428.1, AHR, MACC1-AS1, NUP42, CYCS, MTURN, LOC105375216, BBS9, RP9, TRGJ1, LINC01449, ENSG00000289403, OGDH, SNHG15, SEPTIN7P2, ENSG00000291208,
CHCHD2, ENSG00000272693, LINC03006, ABHD11, ELN-AS1, RPL13AP17, ENSG00000230617, RPL7P30, AC005009.1, TMBIM7P, CALCR, PDAP1, BUD31, MOSPD3, TRIP6, MIR6875, ENSG00000228393, ENSG00000239569, FOXP2, POT1, ENSG00000224897, GCC1, UBE2H, ENSG00000244036, CREB3L2,
UBN2, ENSG00000270729, OR2Q1P, ZNF767P, ESYT2, ARHGEF10, AC079200.1, XKR6, FAM167A-AS1, NUDT18, SLC25A37, STMN4, PBK, LOC100130612, AC137579.2, AC067817.1, AC013701.2, TGS1, TMEM68, AC078906.1, ZBTB10, LAPTM4B, AC107909.2, ENSG00000251003, EIF3H,
RNF139, RNF139-DT, ENSG00000253543, LOC101927845, PTK2, PUM3, ENSG00000289552, BRD10, MIR4665, AL450003.1, AL158206.1, APTX, UBAP1, LOC730098, AL162231.2, ENSG00000261215, CCIN, ALDH1B1, MYO5BP3, ENSG00000288771, CARNMT1, UBQLN1, UBQLN1-AS1, ENSG00000275017, CKS2,
MIRLET7A1HG, AOPEP, AL157936.1, TSTD2, NCBP1, TRMO, AL499604.1, ELP1, ABITRAM, TXNDC8, MIR7702, ZNF483, GAPVD1, SNORA65, TTC16, PTRH1, GOLGA2, SWI5, LRRC8A, KYAT1, CA5BP1, SYAP1, YY2, SAT1-DT, KLHL15,
EEF1B2P3, TSPAN7, USP9X, MIR222, MIR221, UXT, UXT-AS1, ZNF182, SPACA5, RNU6-707P, TBC1D25, KCND1, PHF8, ENSG00000172186, TRAPPC13P1, MAGT1, GLA, HNRNPH2, ARMCX3, ENSG00000223546, LL0XNC01-250H12.3, ENSG00000288595, ENSG00000227864, STEEP1, H3P46,
PABIR3, MMGT1, SLC9A6, ENSG00000231513, CXorf66, ENSG00000223516, AFF2, LOC124905237, VAMP7, ATAD3A, SSU72, SSU72-AS1, AL590822.1, GPR153, THAP3, AL357552.2, SLC25A33, ENSG00000238199, MFN2, AL096840.2, ENSG00000224321, ENSG00000270620, RNU1-1, AL137802.2, ENSG00000285853,
SDHB, UBR4, EMC1-AS1, ENSG00000284710, RPS4XP4, AL445648.1, CLIC4, STMN1, MIR3917, ENSG00000172746, SLC9A1, MED18, MECR, AL161638.1, LINC01778, EEF1A1P46, ZMYM1, NCDN, KIAA0319L, AKIRIN1, NDUFS5, ENSG00000290111, NFYC, FOXO6-AS1, CCDC30,
OOSP1P1, ERI3, LINC01144, MAST2, NSUN4, EFCAB14, STIL, C1orf185, EPS15, OSBPL9, RNA5SP48, MAGOH, MAGOH-DT, GLIS1, NFIA-AS1, TM2D1, FOXD3, FOXD3-AS1, ENSG00000286429, AC119800.1, SGIP1, LINC02791, ANKRD13C, ANKRD13C-DT, LRRC53,
DNAJB4, AC103591.3, LOC101927434, CCN1, COL24A1, CLCA4-AS1, LOC100421468, LOC100421465, DIPK1A, ENSG00000228054, HIPK1-AS1, ENSG00000225650, ENSG00000229101, RNVU1-23, RNVU1-15, RNVU1-2A, RNVU1-14, AC245014.3, RNVU1-6, ENSG00000233396, AC239799.2, LOC124904613, RNVU1-8, RNVU1-22, RNVU1-21,
MIR5087, RNU1-155P, RNVU1-2, MIR6077, RNVU1-3, RNVU1-27, ENSG00000206828, LINC00869, VPS45, ENSG00000285184, RPRD2, ENSG00000203804, ENSG00000289457, ARNT, RIIAD1, CELF3, CHTOP, ENSG00000271853, AL162258.2, SLC39A1, AL358472.4, ADAR, RAB25, MIR9-1HG, MEF2D,
ENSG00000289593, AL590666.4, IFI16, ENSG00000271890, ATF6, ATF6-DT, OLFML2B, MIR556, Metazoa_SRP, FMO4, PRRC2C, RABGAP1L, CACYBP, LOC105371622, ENSG00000227141, LINC00272, ENSG00000285847, ENSG00000286378, LINC03121, RPS27AP5, MIR4426, CDC73, B3GALT2, UBE2T, KLHL12,
ENSG00000286619, DTL, INTS7, AC092803.1, AC092803.4, ATF3, LINC02869, MIR194-1, ENSG00000227925, AL513314.1, AL929091.1, SEPTIN7P13, ENSG00000291068, ENSG00000229400, DNAH14, ZNF678, C1orf35, MRPL55, GUK1, NUP133, ENSG00000223635, MIR4753, ENSG00000234872, RNU5F-8P, EXO1,
ENSG00000288723, LINC01347, ZBTB18, ENSG00000289055, DESI2, HNRNPU, BX323046.1, OR14A16, AL357833.1, KLF6, ENSG00000288755, LINC00705, ENSG00000240180, PHYH, AL157392.4, FAM107B, SUV39H2, NSUN6, DNAJC1, AL158211.3, ENSG00000277563, ENSG00000228667, MASTL, YME1L1, ENSG00000232624,
ENSG00000289412, ENSG00000228816, CREM, ZNF25, ZNF25-DT, BMS1, ENSG00000224162, CEP164P1, PRKG1, LINC01553, ANK3, AL592430.2, NRBF2, ENSG00000224412, MRPL35P2, RPL12P8, ASCC1, ANAPC16, USP54, ADK, AL589863.2, ENSG00000225652, ENSG00000278333, ATAD1, ENSG00000271385,
BTAF1, ENSG00000236493, ENSG00000237417, FRA10AC1, ENSG00000237885, ALDH18A1, ENSG00000237169, FRAT2, ENSG00000225850, BORCS7, ENSG00000270316, AL358790.1, PDCD11, ATP5MK, LINC01435, GPAM, TACC2, PSTK, AL731577.2, ENSG00000289280, FANK1-AS1, INSYN2A, PPP2R2D, INPP5A, AL360181.4,
AC137894.1, CDHR5, RPLP2, CD151, AP006621.1, AP2A2, DUSP8, KRTAP5-AS1, RRM1, OR51J1, OR56A5, TAF10, ZNF143, ZNF143-AS1, LOC124902827, MICAL2, AC103794.1, SOX6, RN7SL188P, RPS13, PIK3C2A, LDHA, TSG101, ENSG00000289499, TMEM86A,
LOC100631258, KIF18A, METTL15, LINC02742, ENSG00000242353, PAX6, TCP11L1, CSTF3, CSTF3-DT, LMO2, ALKBH3-AS1, AC087521.3, ENSG00000254427, ATG13, HARBI1, DDB2, ENSG00000254879, DTX4, PRPF19, TMEM179B, AP001160.3, SLC3A2, SNHG1, SNORD28, SNORD25,
SNORD27, SNORD26, LOC124900306, PRDX5, SF1, ENSG00000269038, CDCA5, ZFPL1, ENSG00000279243, AP000769.6, MALAT1, AP000769.2, ZNRD2, ENSG00000260233, RELA, RELA-DT, YIF1A, TMEM151A, RCE1, GPR152, CABP4, C11orf24, LOC105369363, DHCR7, DHCR7-DT,
RAB6A, AP002770.1, MIR4300, ENSG00000250519, SESN3, BIRC2, ENSG00000288833, WTAPP1, DCUN1D5, AASDHPPT, KBTBD3, ENSG00000254433, ASS1P13, AP002840.2, ZW10, HTR3A, BUD13, SIK3, AP000936.1, SIDT2, IL10RA, KMT2A, NLRX1, USP2-AS1, USP2,
RPS4XP12, AP001977.1, SCN3B, CHEK1, SRPRA, RN7SKP279, ITFG2, ITFG2-AS1, ENSG00000258325, LINC02443, MLF2, KLRD1, LINC02366, TAS2R19, DUSP16, AC092112.1, AC087239.1, ENSG00000289928, PPFIBP1, SNORA75, SINHCAF, FLJ13224, ENSG00000242314, PRICKLE1, RNU6-1203P,
TUBA1A, RACGAP1, KRT18, KRT8, TARBP2, AC023509.3, HOXC10, ENSG00000251151, ENSG00000273049, HOXC9, HOXC-AS1, SCAT2, ENSG00000257350, ORMDL2, SARNP, DNAJC14, TMEM198B, ZC3H10, CS, ENSG00000257303, IL23A, ACKR5, R3HDM2, DCTN2, LINC03236,
AC026124.2, RNA5SP362, ENSG00000256077, BEST3, ENSG00000258168, ENSG00000257941, EEA1, RN7SL88P, NEDD1, AC069437.1, RPS4XP1, WASHC3, TXNRD1, SLC41A2, RIC8B, ENSG00000257545, ISCU, MVK, MMAB, IFT81, SLC8B1, AC079384.2, AC073864.1, LOC105370024, TRIAP1,
GATC, AC069234.4, P2RX7, MLXIP, ENSG00000257097, RSRC2, UBC, ENSG00000280002, AC148476.1, ZNF140, ZNF891, ZNF10, ENSG00000256825, MIPEPP3, LOC101928764, TNFRSF19, BRCA2, ZAR1L, N4BP2L2, ENSG00000288767, NUFIP1, GPALPP1, ENSG00000251106, LINC01198, ITM2B,
FNDC3A, AL161421.1, ENSG00000176124, DHRS12, ENSG00000231856, CTAGE3P, LOC105370232, LINC00364, ENSG00000289644, UCHL3, ENSG00000261553, AC001226.1, ENSG00000236277, AL158064.1, SPRY2, GGACT, TMTC4, ENSG00000289594, PRECSIT, AL356740.3, AL355075.1, RNASE8, RPGRIP1, TRAV40, REM2,
RBM23, ENSG00000237054, AL136295.2, GMPR2, NEDD8, NEDD8-MDP1, DHRS1, NOP9, ENSG00000258973, CFL2, RPL12P6, SEPTIN7P1, AL133163.3, SLC25A21-AS1, FOXA1, TTC6, GEMIN2, GLRX5P3, FKBP3, DAAM1, PCNX4, PCNX4-DT, SNAPC1, RHOJ, ENSG00000289626,
EXD2, SIPA1L1, SNORD56B, LINC02274, RPS6KL1, AF111167.1, ENSG00000289340, IRF2BPL, AC007686.3, RNA5SP388, SPATA7, ENSG00000275198, LINC00642, LINC02317, LINC02321, AL135818.2, BTBD7, UNC79, ASB2, BDKRB2, ENSG00000258691, HHIPL1, LOC124903422, AL137779.1, HSP90AA1,
CKB, SIVA1, IGHV4-34, LOC283683, ENSG00000277755, ENSG00000271616, ENSG00000291258, TJP1, AC022613.2, MTMR10, SCG5-AS1, FMN1, ENSG00000215296, EMC4, NOP10, NUTM1, LINC01852, ENSG00000137843, INAFM2, RMDN3, INO80, ENSG00000270702, RN7SL487P, SERF2, AC073941.1,
AHCYP7, ENSG00000259241, ARPP19, POLR2M, PDCD7, SNAPC5, MIR4512, CELF6, ENSG00000273025, ENSG00000243007, ADPGK-AS1, STRA6, EDC3, SCAMP5, AC105137.2, LOC101929408, ENSG00000187812, ENSG00000291009, ISL2, TLNRD1, ENSG00000277782, CPEB1, ENSG00000260836, DET1, ENSG00000173867,
AC079075.1, RCCD1, ENSG00000258384, CHD2, NR2F2-AS1, TUBAP12, TTC23-AS1, ENSG00000259341, LINC02348, CIAO3, MAPK8IP3, SYNGR3, AC005606.2, E4F1, ATP6V0C, ENSG00000259784, PRSS27, LOC101929566, TNFRSF12A, CLDN6, AC108134.3, ENSG00000279031, UBN1, GLYR1, ALG1,
NAGPA, HAPSTR1, LITAF, BMERB1, AC026401.1, COQ7, COQ7-DT, AC099518.6, RBBP6, ENSG00000261045, IL4R, AC106739.1, SH2B1, TUFM, AC133550.3, ASPHD1, HIRIP3, INO80E, ZNF48, PRR14, STX4, AC026471.4, RUSF1, RUSF1-DT, AC074050.2,
CLUHP3, N4BP1, ENSG00000289119, LOC100130602, AC007728.3, AC007333.1, TK2, ACD, PARD6A, CMTR2, LOC102723786, ENSG00000261227, ENSG00000280182, COTL1, ENSG00000260443, RNF166, CTU2, GLOD4, MRM3, PITPNA, ENSG00000262810, MNT, NLRP1, BACC1, ASGR1,
ZBTB4, ENSG00000181222, WRAP53, ENSG00000288748, ENSG00000288929, MYH10, RCVRN, MYOCD, AC015922.2, AC015922.3, SREBF1, LOC105371574, CCDC144CP, WSB1, MIR4522, LINC01992, ENSG00000265060, LOC105371712, PPY2P, TLCD1, TRAF4, RNU6-920P, NSRP1, AC104984.2, hsa-mir-423,
MIR423, MIR3184, MYO1D, MYO1D-DT, CCT6B, ZNF830, RFFL, LYZL6, CCL18, AC243829.2, CCL4L2, RPL23, SNORA21, FBXL20, AC005288.1, ORMDL3, LRRC3C, AC090844.2, CASC3, WIPF2, RARA, EIF1, STAT3, ATP6V0A1, HSD17B1-AS1,
RPL27, NBR2, ARL4D, DUSP3, RUNDC3A, ENSG00000233483, ENSG00000267278, LOC107985028, STH, FAM117A, SPAG9, TOM1L1, TMEM100, ENSG00000243058, MSI2, ENSG00000286732, CUEDC1, RNU1-108P, RAD51C, TEX14, IGBP1C, WFDC21P, ENSG00000280852, ENSG00000213228, APPBP2,
ENSG00000259349, PPM1D, TANC2, AC005972.3, CCDC47, DDX42, DDX5, CEP95, AC037487.2, KPNA2, AC079210.1, MAP2K6, ENSG00000267653, KCNJ16, ENSG00000227036, LINC02003, VCF1, MTNAP1, CDC42EP4, RECQL5, SAP30BP, H3-3B, UNK, MIR4738, TRIM47,
UBALD2, LINC00868, CYTH1, USP36, TIMP2, RBFOX3, CBX8, CBX4, RPL12P37, P4HB, CSNK1D, ENSG00000287737, FN3KRP, ENSG00000263063, THOC1, ENSG00000263884, ENSG00000177337, LDLRAD4, RNMT, MIMS1, TAF4B, PGDP1, AC025887.1, ENSG00000267088, AC091151.1,
RPLP0P11, NEDD4L, ZCCHC2, PHLPP1, VPS4B, RPL12P39, CTDP1, CTDP1-DT, AC068473.5, CSNK1G2, GNG7, ZNF57, ZNF77, ENSG00000266959, ENSG00000279590, EEF2, MIR7-3HG, ARRDC5, UHRF1, KDM4B, DUS3L, GTF2F1, ENSG00000214347, MIR6790, RPL7P50,
ENSG00000269761, PEX11G, AC010336.3, TIMM44, AC010336.8, ENSG00000167774, RPS28, NDUFA7, NFILZ, OR7D2, S1PR2, MRPL4, CDC37, MIR1181, PDE4A, ZNF709, ENSG00000269755, MAST1, ENSG00000213253, HACL2, TPM4, ENSG00000279198, JUND, MIR3188, TMEM59L,
ZNF675, ZNF726, LINC00662, ENSG00000267630, AC011524.2, LINC00906, POP4, AC005597.1, AC008738.2, ZNF181, AC020910.5, AC020907.4, FAM187B, GAPDHS, U2AF1L4, ENSG00000188223, PSENEN, ENSG00000267120, ZNF529, ZNF529-AS1, NECTIN2, APOC1, RELB, FOSB, OPA3,
CCDC61, IGFL1, PNMA8C, BBC3, ELSPBP1, PLA2G4C, SPHK2, RPL18, PPP1R15A, PPFIA3, C19orf73, RPS11, SCAF1, KLK15, KLKP1, CEACAM18, ENSG00000270248, ZNF808, PPP1R12C, AC020922.4, UBE2S, NAT14, GALP, ZNF548, ENSG00000269533,
CHMP2A, LOC105373346, AC092159.3, KLF11, NT5C1B, NT5C1B-RDH14, ENSG00000235911, ENSG00000228999, LINC01884, LOC107985792, DNAJC27, DNAJC27-AS1, IFT172, LBH, ENSG00000270422, LTBP1, RHOQ, ATP6V1E2, CALM2, ENSG00000273269, RPL7P13, RAB1A, SPRED2, AC118345.1, C1D,
PCBP1, PCBP1-AS1, RAB11FIP5, AC010913.1, DCTN1, GCFC2, AC005034.6, ENSG00000235571, MGAT4A, ZNG1B, MIR1302-3, ENSG00000287165, WASH2P, SLC35F5, ENSG00000286481, RNU6-259P, AMMECR1L, PLEKHB2, ZEB2, DLX2, DLX2-DT, RAPGEF4, CHN1, RPS15AP14, ENSG00000225406,
NABP1, ENSG00000288900, CASP10, ENSG00000226261, AC064836.2, NBEAL1, ENSG00000224839, IHH, ZFAND2B, DNAJB2, DNPEP, SP140L, NPPC, EFHD1, AP5S1, ENSG00000231071, CHGB, PCSK2, AL359511.3, SNX5, MGME1, RPL12P12, LINC01431, GZF1, ENSG00000279322,
ZNF337, ENSG00000226465, PDRG1, RNA5SP481, CBFA2T2, TRPC4AP, FER1L4, SPAG4, PHF20, LOC124900463, IFT52, Z98752.4, MYBL2, PKIG, DNTTIP1, WFDC3, TP53RK, ENSG00000271784, LOC101927377, ENSG00000289329, SPATA2, LINC01273, ADNP, ADNP-AS1, RNU6-929P,
PCK1, PMEPA1, NKILA, ENSG00000275437, ENSG00000229336, LINC01695, TIAM1, USF1P1, HMGN1, SH3BGR, AP001619.1, ZBTB21, ZNF295-AS1, ABCG1, ENSG00000237864, RRP1, RNU6-859P, MTCO1P3, ENSG00000288885, IGKV3OR22-2, ENSG00000236325, BCL2L13, DGCR8, BCRP2, PPIL2,
IGLVI-68, SRRD, XBP1, ZNRF3-AS1, C22orf31, ENSG00000249590, MORC2, INPP5J, AL008719.1, TOM1, AL008635.1, MIR3909, MIR6069, APOL3, TXN2, MICALL1, RPL3, SNORD43, AL035658.1, SNU13, WBP2NL, SULT4A1, KIAA0930, BRD1, NCAPH2,
LMF2, LMCD1, ENSG00000227110, SETD5, EMC3, ENSG00000291224, FANCD2, ENSG00000291078, MKRN2OS, AC090945.1, LINC00690, AC144521.1, ARPP21-AS1, SCN10A, ENSG00000289169, TRAK1, TCAIM, AC104187.1, ZNF501, ENSG00000251967, KIF9, KLHL18, ENSG00000228638, IMPDH2, AC137630.3,
LINC03143, SEMA3B, MIR6872, RASSF1, RASSF1-AS1, AC096920.1, WDR82, DCP1A, SELENOK, ENSG00000289063, CACNA2D3, CEP15, PTPRG-AS1, TMF1, AC017015.2, AC129807.1, RNU6-1129P, RIOX2, OR5H5P, FILIP1L, ABI3BP, PCNP, LINC02042, RNU5E-8P, SLC49A4,
HSPBAP1, ADCY5, ABTB1, GATA2, ENSG00000244300, AC080005.1, AC108673.3, AC097105.1, AMOTL2, ANAPC13, CEP63, RNF7, ENSG00000285558, ATR, TSC22D2, ENSG00000289315, SLC33A1, ENSG00000284952, LOC105374174, KCNAB1-AS1, CCNL1, AC092944.1, MYNN, SKIL, ASS1P7,
PEX5L, PEX5L-AS2, ENSG00000242068, FAM131A, POLR2H, SENP2, TRA2B, NMRAL2P, SNORA63, SNORA4, NCBP2, NCBP2AS2, DRC9, LMLN, ATP5ME, MYL5, MAEA, FAM193A, HTT, ENSG00000270090, ABLIM2, TRMT44, ENSG00000249219, RAB28, C1QTNF7,
C1QTNF7-AS1, PI4K2B, SMIM20, LINC02353, LIAS, RPL9, RHOH, TXK, LOC107986281, LNX1, AASDH, ENSG00000269921, ENSG00000288567, CENPC, UBA6, UBA6-DT, UGT2B15, COX18, ANKRD17, UMLILO, INKILN, COQ2, CDS1, PPM1K, PPM1K-DT,
BMPR1B, SLC9B1, CENPE, ENSG00000252136, TBCK, AIMP1, ENSG00000291201, GTF2IP12, ENSG00000291203, CCNA2, BBS7, BBS7-DT, AC053545.1, ENSG00000250698, LINC01095, LINC02507, TMEM144, RPL35AP12, DDX60L, RNU6-853P, CBR4, ENSG00000251445, NEK1, TENM3, LRP2BP,
ANKRD37, UFSP2, CFAP96, PDLIM3, LINC01262, ICE1, ICE1-DT, AC092336.1, OTULIN-DT, GOLPH3, ENSG00000272086, ENSG00000249071, OXCT1, ENSG00000248668, ENSG00000240281, SELENOP, AC008945.2, C5orf34, AC114956.1, ASS1P9, ENSG00000249069, IL6ST, AC008937.1, GPBP1, ENSG00000289152,
ACTBL2, LOC643307, ADAMTS6, CENPK, PPWD1, MAP1B, ENSG00000285804, TNPO1, HOMER1, THBS4-AS1, ENSG00000249664, CCNH, ENSG00000285190, ELL2, AC104123.1, MIR583HG, RPS9P3, PAM, ENSG00000202512, ARL14EPL, CSNK1G3, ENSG00000288766, LINC02039, LOC124901189, LMNB1,
LMNB1-DT, C5orf15, CDKL3, UBE2B, ENSG00000273345, TRPC7, AC106791.2, RNU6-1148P, ETF1, ENSG00000289155, CTNNA1, LRRTM2, CYSTM1, APBB3, SLC35A4, MIR6831, PCDHB18P, PCDHB15, C5orf46, SYNPO, ENSG00000254163, CYFIP2, ENSG00000280318, DUSP1, LOC105377730,
GRK6, TRIM52, ENSG00000248275, TUBB2A, TUBB2B, ENSG00000288840, LYRM4-AS1, ENSG00000285219, SYCP2L, HIVEP1, RN7SKP204, JARID2, JARID2-AS1, ATXN1, ENSG00000229931, ENSG00000289863, STMND1, LNC-LBCS, E2F3, ENSG00000289981, CDKAL1, AL031767.2, C6orf62, LINC02828, ENSG00000288851,
U91328.3, ZNF204P, H2BC15, H2AC15, ENSG00000286819, Z98745.2, PRR3, GNL1, ENSG00000227198, VWA7, SKIC2, NELFE, FKBPL, MIR219A1, RING1, ENSG00000288751, ENSG00000204194, PHF1, UQCC2, IP6K3, ILRUN, ILRUN-AS1, ZNF76, ENSG00000216412, LOC124901525,
BTBD9, BYSL, MED20, ENSG00000288721, PTCRA, ENSG00000219222, GTPBP2, ENSG00000231881, CAPN11, HSP90AB1, RCAN2, RPL36P10, TNFRSF21, CD2AP, ENSG00000270761, SREK1IP1P2, DST, ENSG00000262651, LMBRD1, NDUFAB1P1, CDC50A, SENP6, RPL35AP18, LINC02542, CGA,
PNRC1, MDN1, BACH2, ENSG00000260271, MAP3K7, SESN1, LOC100420531, CDK19, SNORA40C, REV3L, TRAF3IP2-AS1, FYN, FYN-DT, LINC02527, RPSAP45, KRT18P65, DSE, TSPYL4, TBC1D32, HINT3, TRMT11, KIAA0408, LINC01013, SGK1, AHI1,
AHI1-DT, MTFR2, IFNGR1, ENSG00000230533, CCDC28A, CCDC28A-AS1, HIVEP2, ENSG00000232618, AIG1, ENSG00000229017, LTV1, TAB2, NUP43, RAET1M, IPCEF1, DYNLT1, LOC124901449, IGF2R, PRKN, ENSG00000291286, THBS2, AL354892.2, ADAP1, PSMG3, PSMG3-AS1,
ENSG00000270822, FSCN1, FAM220A, SMIM10L3, RPA3, CPAMD8P1, TAS2R2, AGMO, RPL21P75, MACC1-OT1, ASS1P11, TRA2A, ENSG00000290025, CREB5, SEPTIN7, SEPTIN7-DT, SFRP4, STARD3NL, ENSG00000188185, ENSG00000226220, AC005160.1, H2AZ2, PURB, AC004854.2, LANCL2,
LINC00174, LINC03011, ENSG00000289177, GTF2IRD1P1, CLDN4, ENSG00000289059, GATAD1, MIR653, BET1, ZKSCAN1, TRAPPC14, ZCWPW1, MEPCE, LRCH4, ACHE, HBP1, IFRD1, LOC128031837, ENSG00000288640, LSMEM1, ENSG00000279086, ENSG00000004866, MIR6132, ST7-AS2, ING3,
FEZF1, FEZF1-AS1, ENSG00000292309, GARIN1B, ENSG00000286722, CPA5, RPS15AP23, ENSG00000271414, AC091736.1, NDUFB2, NDUFB2-AS1, BRAF, TRBV12-1, KRABD3, CDK5, SLC4A2, FASTK, PRKAG2, GALNT11, KMT2C, XRCC2, CNPY1, AC009403.3, AC083964.1, ENSG00000253695,
PINX1, RN7SL293P, BLK, FGL1, CSGALNACT1, LINC03023, BIN3, EGR3, PPP2R2A, ADRA1A, ENSG00000253907, EXTL3, SARAF, AC044849.1, DCTN6, DCTN6-DT, UBXN8, ERLIN2, LOC102723701, ENSG00000233170, LETM2, AC016813.1, LOC105379388, GINS4, AC009630.2,
ANK1, PLAT, IKBKB, IKBKB-DT, POLB, RGS20, RPS20, SNORD54, ENSG00000253603, AC068389.2, ENSG00000215096, PDE7A, ENSG00000272192, LINC01603, RNU7-174P, RIPK2, PARAIL, AC010834.1, PDP1, MIR378D2HG, MIR378D2, GEM, UQCRB, UQCRB-AS1, YWHAZ,
LOC100419977, ODF1, AZIN1, ENSG00000253320, ENSG00000289653, AP000428.1, TRPS1, UTP23, MED30, ENSG00000253227, ENSG00000225259, AC083843.2, ENSG00000289405, RNA5SP278, TOP1MT, ZC3H3, RN7SKP175, AC067930.8, ADCK5, ZNF250, CDC37L1, CDC37L1-DT, ENSG00000237553, ENSG00000291185, CCDC171,
ENSG00000275980, RIGI, NDUFB6, NFX1, PRSS3P4, TRBV24OR9-2, UBAP2, RN7SKP114, ENSG00000288949, DCTN3, PIGO, PIGO-AS1, TMEM8B, HINT2, ENSG00000215283, RNF38, ZBTB5, ENSG00000233111, KLF9, RNU4-29P, ENSG00000232743, SECISBP2, NFIL3, ROR2, NINJ1,
ZNF367, AL133477.2, CDC14B, ZNF510, TMOD1, NR4A3, DPPA3P10, CTNNAL1, FKBP15, SLC31A1, RBM18, MRRF, AL162586.2, MIR3960, SLC25A25, SPTAN1, LOC101929270, PTPA, PLPP7, BARHL1, RALGDS, LINC02846, LCN15, GRIN1, NSMF,
PLCXD1, PPP2R3B, AL732314.6, LOC124900497, PNPLA4, ENSG00000285679, MIR651, TBL1X, MID1, TMSB4X, TRAPPC2, GEMIN8, ASB11, CLTRN, ENSG00000285602, RPL12P49, RPS6KA3, PRDX4, DMD, DYNLT3, AL592164.1, MAOA, USP11, SYN1, RBM3
